microRNA set: nuclear migration along microfilament (GO:0031022)
Species: Mus musculus
Database: miEAA, GO Annotations indirect mature

microRNAs (4):
- mmu-miR-1194
- mmu-miR-494-3p
- mmu-miR-539-5p
- mmu-miR-706
